Gene list: PMC5993211 F1
Species: Homo sapiens
Database: Enrichr library PFOCR Pathways 2023
Study: PMC5993211
Set type: genes read from a pathway figure of a published paper
Resource: https://pfocr.wikipathways.org/

Genes (20):
STAT2, TBK1, OAS1G, ISG15, IFIT2, OAS1, IL27, OAS1A, IFIT3, IFIT3B, IRF3, MAVS, JAK2, OAS2, TLR2, TRAF3, STAT1, IRF7, IRF9, IRF1
